Organism: Homo sapiens
Source: DisGeNET, all sources
Class: Congenital Abnormality

Score 0.3 or more (6):
TFAP2B, PRDM6, AGTR1, PTGIS, NPPA, TRAF1

Score 0.1 to 0.3 (231):
KRAS MYOCD MYH11 ACTA2 ACTB TGFBR2 WT1 BRAF SMAD4 BRCA1 BRCA2 NKX2-5 FOXC1 GATA4 GJA1 LMNA PTEN PTPN11 RAC1 SKI MAP3K7 TBX5 USP9X TP63 SETD2
NSD1 G6PC3 ANK1 ARF1 ARVCF RERE ATP5F1D BMPR1A MYRF TMEM258 CDC42 CHRM3 COMT CREBBP DHCR7 DHCR24 DNMT3A DTNA DVL3 ECE1 MEGF8 ELN EP300 ERCC4 FANCA
FANCC FANCD2 FANCE ACSL4 BPTF FANCB FANCF FANCG FBN1 FBN2 GPC4 FGFR3 FOXF1 FOXE3 FOXC2 FLNA GABRD GATA6 GJA5 GJA8 GPC3 GLI3 GP1BB GTF2I HNRNPK
HPGD IGBP1 KCNH1 KCNJ8 LIMK1 LOX SMAD3 MAP1B MAT2A MYCN MYH7 MYLK NFIX NONO NOTCH2 NOTCH3 SIX6 PCNT PEX1 PLAGL1 PPP1CB PRKG1 MAP2K1 MASP1 PEX19
RAD51 RAD51C RARB RBP4 RFC2 RPL5 RPL11 RREB1 SALL1 SKIC2 SNRPB SOX2 SSR4 TALDO1 TBX1 TBX2 TCOF1 NR2F2 TGFB2 TGFB3 TGFBR1 TKT HIRA UBE2A UFD1
UMPS CLIP2 XRCC2 PCGF2 ZNF148 KAT6A MFAP5 MKKS ARID1A TRRAP KCNAB2 DPM1 KYNU BAZ1B PIGQ TRIP11 TRIP4 TBX4 POLR1C GTF2IRD1 SEC24C SKIC3 SEMA3E TMEM94 ZEB2
AMMECR1 ABCC9 HUWE1 TSFM CD96 ZMPSTE24 APC2 MAD2L2 ARFGEF2 USP18 PUF60 NEDD4L SPECC1L SIK3 LARS2 KAT6B PIGN KCNE5 POLR1A C2CD3 PHGDH TBL2 NPHP3 AFF4 CCDC22
UBE2T SLC25A24 ASCC1 MRPS16 WDPCP POLR1D DACT1 PIGT DYNC2LI1 RAB23 HYDIN SAMD9 BCOR NCAPG2 MKS1 AGGF1 FANCL RFWD3 FANCI YY1AP1 CHD7 PEX26 PACS1 ERMARD MCTP2
INPP5E HYMAI ARID1B WDR35 FANCM PRDM16 STRA6 PORCN VPS33A CRELD1 ALG8 FTO ALG12 THOC6 PALB2 COL18A1 ADAMTS10 BRIP1 TRAF7 SLX4 AMER1 B3GLCT ARL6IP6 CEP120 ESCO2
TMTC3 ARX JMJD1C KANSL1 FREM2 CTU2

Score below 0.1, mostly text-mined (273):
MUC1, SPP1, CD274, PDX1, AGT, ANXA2, GLI1, TP53, VEGFA, CDKN2A, CTLA4, CTNNB1, CYP2C9, FOXM1, LGALS1, MBL2, CCL2, PDHX, TNFSF10, MSLN, CDK4, COL6A3, CRP, ENO1, ERBB2,
HGF, FOXA1, IL4, LCN2, MMP7, MTHFR, NOS3, PIK3CA, PIK3CB, PIK3CD, PIK3CG, PTGS2, SEL1L, SLC8A1, SMARCA4, TNF, AVSD1, ARHGAP26, PDA1, ACTC1, PARP1, AGER, CRYBG1, ALB, BIRC3,
ARG1, ARG2, BMAL1, ARR3, STS, ARSD, ART3, ATM, AXL, BCL2, CALCA, CASP1, CASP3, CASR, RUNX3, CD14, CD40, CD44, CFTR, CHRNA4, CCR5, COL11A2, CRY1, CRY2, CSF2,
CSK, CSNK1E, CXADR, CYP1B1, CYP2C19, CYP2C18, CYP19A1, DCC, DCK, ACE, NQO1, EDN1, EIF4A1, EIF4A2, EIF4E, EIF4G1, ELAVL1, EPHB2, EPO, ERBB3, F3, FAP, FASN, GAS6, GLB1,
GLI2, GLS, GSK3A, GSK3B, HMGB1, HMOX1, FOXA2, TNC, ID1, IDH1, IGF1, IL2, CXCR2, IL10, IL17A, ITGA5, ITGAM, ITGB4, KCNA2, KDR, KRT10, KRT19, LGALS3, LGALS9, LMO1,
LPA, CYP4F3, NAA10, MMP2, MSX2, MT-CO2, MYC, CEACAM6, NUCLEOLIN, NEDD9, NEK2, NFATC1, CCN3, NRDC, OPRD1, REG3A, PDCD1, PER1, PF4, PGF, PIM1, PLA2G1B, PLAT, PLG, PTPA,
PRKAR1A, MAPK1, MAP2K7, PRSS2, PRTN3, PTGER4, PTGIR, QSOX1, PVT1, RAB2A, RAF1, KDM5A, RET, ROCK1, CXCL5, STIL, SLC6A4, SMARCA1, SMPD2, SOX9, SPARC, SPG7, SSRP1, STAT1, STAT3,
HNF1A, ZEB1, TGM2, TPO, NR2C2, TYR, UQCRFS1, UROD, VAV1, VWF, XRCC1, YWHAZ, LEPQTL1, CXCR4, MIA, USP11, ULK1, RECK, CYP4F2, RFXANK, DYNLL1, BECN1, RIPK1, TNFRSF10B, NRP1,
KAT2B, PER2, SLC16A4, SLC16A3, DCLK1, AURKB, MTA2, KLF4, SLIT2, LHX2, ADIPOQ, RASAL2, PTGES, CLOCK, MATR3, DLEC1, NR1I3, CHAF1A, ABCB6, NAMPT, TRIM13, DLC1, RALBP1, UBE2C, NTNG1,
ZHX2, PALLD, USP22, ICMT, TRIM29, PALD1, SGSM3, TBK1, MBL3P, GAL, SLC45A2, PLAC8, CHST15, MPC1, SUFU, DLL4, DYM, TIPIN, FBXW7, SMOC1, CLEC7A, TRPM8, TRPM3, CPEB4, ITCH,
EGLN3, NLRP3, SLC24A4, PLB1, SEMA3D, PTF1A, STPG4, SACK1H, CELIAC2, MIRLET7C, MIR143, MIR155, MIR21, MIR135B, MIR499A, CXADRP1, MIR365A, C20orf181, CD24, TPTEP2-CSNK1E, MTCO2P12, LOC110806262, H3P10

Disease: Patent ductus arteriosus
UMLS: C0013274
